Organism: Caenorhabditis elegans
Source: WormEnrichr library GO Biological Process AutoRIF
Set type: genes linked to the term through PubMed papers that mention both

Genes (25):
him-8 zyg-12 anc-1 zyg-1 lig-4 ran-1 sun-1 gld-1 emr-1 unc-83 ego-1 unc-84 gei-17 lmn-1 cdk-1 wee-1.3 lem-3 smo-1 htp-1 pha-4 plk-2 baf-1 spd-3 mel-28 lem-2

Gene list: nuclear envelope organization (GO:0006998)
